Disease: von Willebrand's disease 3
Species: Rattus norvegicus
Database: Rat Genome Database disease ontology annotations
Description: A von Willebrand's disease characterized by autosomal recessive inheritance of a severe quantitative defect or virtual absence of VWF in plasma, prolonged bleeding time, and more severe bleeding tendencies compared to the other types of von Willebrand disease that has material basis in homozygous or compound heterozygous mutation in the VWF gene which maps to chromosome 12p13.
Identifier: DOID:0111054
Synonyms: Type 3 Von Willebrand's Disease; Type 3 VWD; Von Willebrand disease III; von Willebrand disease, severe form; von Willebrand disease type 3; von Willebrand disease type III
Parent terms: is a von Willebrand's disease
Evidence codes: ISO sequence orthology

Genes annotated directly (1):
- Vwf (von Willebrand factor): ISO from CTD; ISO from OMIM; ISO from ClinVar PMID:10845912; 1 more
